Organism: Homo sapiens
Source: miEAA, miRPathDB GO Biological process mature

microRNAs (5):
hsa-miR-133a-3p hsa-miR-1180-3p hsa-miR-1233-5p hsa-miR-663a hsa-miR-649

microRNA set: regulation of low-density lipoprotein particle clearance
